# PMC3111376-1752-0509-5-56-S16.XLS-Common Up Down Genes-Genes

Organism: Homo sapiens
Source: Enrichr library Rummagene signatures
Set type: gene sets mined from supplementary tables of open-access papers
Resource: https://rummagene.com/

Labelled up (316):
ALDH8A1, TNRC6B, GLI2, ITIH2, PRAP1, MAN2A2, AKAP12, SFI1, CEP164, ABL1, CERS6, PPL, ARHGAP10, PVALB, AK7, SLC12A3, TTR, PI4KB, DCAF5, BCAM, FAM168A, NUFIP2, ARSI, CLCNKA, FAF2,
ZMAT3, MLLT10, COL8A2, SYNJ2, RADIL, RAB31, GLUL, GALNT11, QPCT, CRYZ, NIPAL2, GSS, SEMA4C, PKN1, NAPEPLD, OBSL1, OCIAD2, PRLR, PCCA, SLC22A12, MIER1, SELENOP, NNMT, RND3, PRODH2,
PLEKHA5, MCUB, FGF1, PCYT2, KIRREL1, ANKRD17, GATAD2B, PKLR, AMOTL2, AKT3, RAB9B, FECH, GLS, PURB, HTRA3, TSLIG3B, SFXN3, HRG, CFD, EGR3, EMILIN1, CLCNKB, ACOT1, PDZRN3, GLIS2,
FGFR2, CPN2, ABCB4, MIOX, SLC25A30, COL15A1, CYP8B1, USP10, FAM181B, YY1, ZFHX4, TREH, COQ9, NAPSA, SPAG9, PPRC1, APP, AMPH, ACOT2, MOB3C, JUND, ZBTB10, MID1, TCN2, VPS13B,
SH3PXD2A, TMED4, COL8A1, RPL23, SLC25A10, COL5A2, SEC23B, CDS2, SYNGR3, AJAP1, ZFHX3, AUTS2, HSPG2, CRIM1, HNRNPA0, EIF3A, REC8, TKT, HEATR6, SEMA3C, RBKS, INHBB, IGFBP2, SRGAP3, ST8SIA1,
CLEC16A, APOO, PSEN1, ST8SIA4, VAPB, TBC1D4, LTBP3, RAB11FIP1, DDHD1, ENPP6, SLC2A9, RAI2, SLC7A6OS, FOSB, CYP1B1, FAT4, ACSL1, ASPH, GNAS, UMOD, RBBP4, ADGRA2, STING1, MNT, BCAT1,
PML, SLC67A1, CALCOCO1, CDC26, DDB2, EPHA2, ADCY7, COL12A1, FBXL16, CREBBP, SLC4A1, SERPINF2, RIMS3, SLIT2, SLC13A2, TCEAL5, LRCH2, VGLL3, RHOJ, JAG1, FBP1, FBLN1, SMURF1, GRAMD1A, YBX3,
CTSA, TSLP, TRIM15, TGIF1, HSD11B2, KLF4, DVL2, DUSP8, PCDH9, CAMSAP2, TENM2, IER2, LAMC3, PYM1, WFDC3, TEKT1, EAPP, XYLT1, FRMD6, EEIG2, PALLD, SLC8A1, ACY3, PCK1, PDCL,
PRSS23, CES3, JPH2, AKNA, GNPDA2, CILK1, TTC21A, TNPO2, TCEAL3, DAPL1, APOM, PPP1R1A, KNG1, GALM, ACY1, DPEP1, MAGOHB, TRMT11, CHST7, ASL, POLR2A, BHMT2, SASH1, PIGT, G6PC1,
PICALM, GREM1, SETD7, ATF3, LARP4B, SLMAP, RASSF6, KHK, LPP, FBXL7, TOMM22, VEGFB, GADD45B, MAFF, CH25H, PCDH7, TNS1, LYPLA1, DCXR, ANXA9, APOE, HNRNPD, DNAI7, HPCAL1, CXCL2,
EGR1, ATP6V1C2, THG1L, TLCD4, ATP6V1A, TCF7L2, ACOX2, FRMD4A, EZH1, CMBL, PKNOX2, PLEKHA2, FOXP2, CBLN4, CLDN10, LTBP4, PHF12, OSR2, KLHL28, SYNE1, RPL37, FAM151A, CDC42BPA, ANTXR1, CTSH,
SFRP1, ALDH1L1, SLC5A10, ACAD8, SNTB2, SEPTIN7, SORBS1, DENND2B, PTPN21, SLC26A7, KLF5, RGS3, DAB1, CBLB, RHBG, NFASC, ITGA3, NCAM1, SORCS2, SLITRK5, BPNT1, CXCL1, HGD, DECR2, PHACTR2,
FBXO42, IGFBP3, LTBP1, LIN7C, ADCY3, ENPP5, CXCL3, KCTD14, AGXT2, HSPA8, SLC16A4, UQCC1, FOXO1, FADS1, PTPRZ1, NFIX

Study: PMC3111376
